Gene list: RUVBL1
Organism: Homo sapiens
Source: Harmonizome dataset Hub Proteins Protein-Protein Interactions
Set type: hub protein
Association: protein-hub protein associations from aggregated protein-protein interaction data
Measurement: association by data aggregation
RuvB-like AAA ATPase 1.  (NCBI Entrez Gene Database, 8607)
Link: http://www.ncbi.nlm.nih.gov/gene/8607

Genes (188):
ABCA4, ABCC8, ACSL5, ACTB, ACTG1, ACTL6A, ACTR5, ACTR6, ACTR8, AGO2, AR, ARF6, ARFIP2, ATG9A, ATM, ATP2C1, ATR, BCAR3, BRD8, CAPNS1, CASTOR3P, CCDC87, CCR4, CD248, CDK9,
CEBPZ, CENPA, CEP126, CFDP1, CHD1, CNOT1, COQ4, CREBBP, CTNNB1, CYP19A1, DDX23, DDX42, DKC1, DMAP1, DNASE2, DPCD, DSG1, E2F7, EAF1, EEA1, EIF1B, EIF6, ELAVL1, ENG, EP400,
EPAS1, EPC1, ERVK-6, ESR1, FBL, FDFT1, FTSJ1, GET3, GNAS, GPN1, GRB2, H2AX, HINT1, HSPA1L, HSPA8, IBA57, ICE2, IKBKE, ING3, INO80, INO80B, INO80D, INO80E, IPO5, KAT5,
KDM5B, KIF20B, KPNB1, LEF1, LZTR1, MAP1LC3A, MAP2K2, MAP3K14, MAP3K3, MAP3K7, MAP3K8, MCRS1, MED19, MEPCE, MLH1, MME, MORF4L1, MORF4L2, MRGBP, MSH2, MTOR, MYC, NEDD4, NFKB1, NFKB2,
NOP58, NOPCHAP1, NRP1, NTPCR, NUFIP1, OFD1, PCBP1, PCBP2, PCBP3, PELO, PFDN1, PIH1D1, PLG, PLSCR4, PMS2, POLR2E, PPIP5K1, PPP1R7, PRKDC, PRPF8, PSTPIP1, RARA, RELA, RELB, RFX1,
RIPK3, RNF4, RO60, RORA, RPAP3, RRAGC, RUVBL1, RUVBL2, SACM1L, SHQ1, SIN3A, SLC2A4, SMARCA2, SMG1, SMNDC1, SNU13, SPSB1, SPTLC2, SRCAP, SRF, SRI, STAP1, SUMO2, SUPT5H, TAB1,
TAB2, TAF1, TAF2, TAF4, TAF9, TAOK2, TAP1, TBK1, TBP, TCF3, TCF7, TCF7L1, TCF7L2, TELO2, TERT, TNFRSF1A, TRAF2, TRAF3IP2, TRAF6, TRAPPC3, TRIM21, TRPC3, TRRAP, TTI1, TTI2,
TUBGCP3, UBE2I, UBE2J1, URI1, USP7, VPS72, WDCP, WDR46, WWC2, YEATS4, YWHAZ, YY1, ZNHIT1
